# small molecule transport: increased rate (heme)

Organism: Saccharomyces cerevisiae S288C
Source: Saccharomyces Genome Database phenotype annotations

Genes whose perturbation gives this phenotype (1):
- HEM1 (5-aminolevulinate synthase): null, classical genetics, increased rate of mitochondrial-nuclear heme trafficking PMID:32265272

Parent terms: is a small molecule transport: increased rate
